Organism: Homo sapiens
Source: Enrichr library DisGeNET
Set type: genes associated with a disease
Resource: https://www.disgenet.org

Genes (56):
A2ML1, PEX12, FGA, IFNL4, ABCG5, FLNA, F8, ABCG8, F10, NRAS, RRAS, GALT, GP9, FGB, NBEAL2, LZTR1, RIT1, FAH, COX8A, VKORC1, MAP2K1, RFT1, VPS13A, KRAS, ANO6,
JAK2, VWF, MPL, ITGB3, KAT6B, SOS1, RASA1, BRAF, GP1BB, THPO, F9, CISD2, HPS3, RASA2, F11, FCGR2C, SOS2, PTPN11, RAF1, GATA1, ACP2, STIM1, FGG, G6PC1, LMAN1,
GGCX, AKR1D1, AK3, MPI, GP1BA, F7

Set: Bleeding tendency
